Compound: dnqx
Species: Homo sapiens
Database: DSigDB
Evidence: Therapeutic Target Database

Inhibitor (5):
- GRIA1 (glutamate ionotropic receptor AMPA type subunit 1)
- GRIK1 (glutamate ionotropic receptor kainate type subunit 1)
- GRIN1 (glutamate ionotropic receptor NMDA type subunit 1)
- GRIN2A (glutamate ionotropic receptor NMDA type subunit 2A)
- GRIN2B (glutamate ionotropic receptor NMDA type subunit 2B)
